Stem Cell Undefined Human
Homo sapiens, Enrichr library CellMarker 2024

Set type: marker genes of a cell type
Resource: http://bio-bigdata.hrbmu.edu.cn/CellMarker/

Genes (19):
PHLDA1, PROM1, GDF3, MS4A1, KIT, CD164, CD34, SOX2, DNMT3B, NGFR, NANOG, SLC22A3, PTK7, CD44, DPP4, POU5F1, LGR5, CD24, EPHB2
